GO term: heterophilic cell-cell adhesion
Species: Homo sapiens
Database: Gene Ontology annotations
Description: The attachment of an adhesion molecule in one cell to a nonidentical adhesion molecule in an adjacent cell.
Identifier: GO:0007157
Parent terms: is a cell-cell adhesion
Aspect: biological process
Evidence codes: IBA biological aspect of ancestor; IDA direct assay; IEA electronic annotation; IMP mutant phenotype; ISS sequence or structural similarity; TAS traceable author statement

Genes annotated directly (26):
- ALCAM (activated leukocyte cell adhesion molecule): involved in, IMP PMID:16352806
- AMIGO1 (adhesion molecule with Ig like domain 1): involved in, IBA; IEA; ISS PMID:12629050
- AMIGO2 (adhesion molecule with Ig like domain 2): involved in, IBA; ISS PMID:12629050
- AMIGO3 (adhesion molecule with Ig like domain 3): involved in, IBA; IEA; ISS PMID:12629050
- CADM1 (cell adhesion molecule 1): involved in, IEA; ISS PMID:12826663
- CADM3 (cell adhesion molecule 3): involved in, IEA; ISS PMID:12826663
- CD164 (CD164 molecule): acts upstream of or within, IDA PMID:10491205
- CD209 (CD209 molecule): involved in, TAS PMID:1518869
- CD6 (CD6 molecule): involved in, IMP PMID:16352806; IBA
- CEACAM5 (CEA cell adhesion molecule 5): involved in, IMP PMID:2803308; IBA
- CEACAM6 (CEA cell adhesion molecule 6): involved in, IMP PMID:11590190; IMP PMID:2803308; IMP PMID:8776764; IBA
- CEACAM8 (CEA cell adhesion molecule 8): involved in, IMP PMID:11590190; IMP PMID:8776764; IBA
- CXADR (CXADR cell adhesion molecule): involved in, IDA PMID:12869515; IDA PMID:15800062
- FAT4 (FAT atypical cadherin 4): involved in, ISS
- ICAM1 (intercellular adhesion molecule 1): involved in, TAS PMID:2477710
- ITGAL (integrin subunit alpha L): involved in, IMP PMID:2477710
- JAML (junction adhesion molecule like): involved in, IDA PMID:12869515; IDA PMID:15800062; IMP PMID:18948633; IBA
- LGALS7 (galectin 7): involved in, TAS PMID:7534301
- NECTIN1 (nectin cell adhesion molecule 1): involved in, IDA PMID:21325282; ISS; IBA; IEA
- NECTIN3 (nectin cell adhesion molecule 3): involved in, ISS; IBA; IEA
- NLGN1 (neuroligin 1): involved in, ISS
- NRXN1 (neurexin 1): involved in, ISS
- REG3A (regenerating family member 3 alpha): involved in, TAS PMID:8997243
- SELE (selectin E): involved in, IMP PMID:18029551; IBA
- UMOD (uromodulin): involved in, IDA PMID:20798515
- VCAM1 (vascular cell adhesion molecule 1): involved in, IDA PMID:1715889

Genes annotated directly: involved in, IBA (21):
CCDC141, CEACAM18, CEACAM19, CRB1, CRB2, HMCN1, IGLON5, IGSF23, LSAMP, NECTIN4, NEGR1, NTM, OPCML, PSG11, PSG2, PSG5, PVR, SCARF1, SCARF2, SELL, SELP

Genes annotated directly: involved in, ISS; IEA (4):
CBLN1, CRTAM, DCHS1, GRID2
